Therapeutic Target Database, successful target

Drugs by highest clinical status
Approved: Osilodrostat; Metyrapone (inhibitor); FADROZOLE (inhibitor)
Investigative: 3-Phenanthren-9-yl-pyridine (inhibitor); 1-(4-Cyanobenzyl)-5-(3-fluorophenyl)-1H-imidazole (inhibitor); 3-Imidazol-1-ylmethyl-1H-indole (inhibitor); 3-Imidazol-1-ylmethyl-2-isopropyl-1H-indole (inhibitor); 3-(2-Chloro-1,1-dimethyl-2-phenyl-ethyl)-pyridine (inhibitor); 5-(6-Methoxynaphthalen-2-yl)pyridin-3-ol (inhibitor); 3-(1H-inden-2-yl)pyridine (inhibitor); 1-(4-Cyanobenzyl)-5-(3-methylphenyl)-1H-imidazole (inhibitor); 3-[(Z)-2-phenylvinyl]pyridine (inhibitor); 6-Pyridin-3-yl-1,2,3,4-tetrahydronaphthalen-2-ol (inhibitor); Methyl 3-(1-Benzyl-1H-imidazol-5-yl)-propanoate (inhibitor); 6-Isoquinolin-4-yl-3,4-dihydroquinolin-2(1H)-one (inhibitor); 2-Methyl-1,2-di-pyridin-3-yl-propyliodide (inhibitor); 3-(1,2-dihydroacenaphthylen-5-yl)pyridine (inhibitor); 2-Methyl-1,2-di-pyridin-3-yl-propylchloride (inhibitor); 3-(3-Benzylnaphthalen-2-yl)pyridine (inhibitor); 1-Ethyl-3-imidazol-1-ylmethyl-1H-indole (inhibitor); 1-(4-Fluorobenzyl)-5-phenyl-1H-imidazole (inhibitor); 1-(4-Cyanobenzyl)-5-(4-pyridyl)-1H-imidazole (inhibitor); 1-(4-Bromobenzyl)-5-phenyl-1H-imidazole (inhibitor); 1-(4-Cyanobenzyl)-5-formyl-1H-imidazole (inhibitor); 3-Imidazol-1-yl-quinoline (inhibitor); 1-(3-Bromobenzyl)-1H-imidazole (inhibitor); 5-Naphthalen-2-yl-1H-imidazole (inhibitor); 2-Methyl-1-phenyl-2-pyridin-3-yl-propan-1-ol (inhibitor); 1-(3-Fluorobenzyl)-1H-imidazole (inhibitor); 1-(4-Cyanobenzyl)-5-hydroxymethyl-1H-imidazole (inhibitor); 2-Methyl-1-phenyl-2-pyridin-3-yl-propan-1-one (inhibitor); (3-((1H-imidazol-1-yl)methyl)phenyl)methanol (inhibitor); 1-Benzyl-5-phenyl-1H-imidazole (inhibitor); 3-[1-(4-Bromobenzyl)-1H-imidazol-5-yl]-1-propanol (inhibitor); 3-(6-Methoxynaphthalen-2-yl)-4-methylpyridine (inhibitor); 4-(6-methoxy-3,4-dihydronaphthalen-2-yl)pyridine (inhibitor); 3-((1H-imidazol-1-yl)methyl)aniline (inhibitor); 3-(1,2-dihydroacenaphthylen-3-yl)pyridine (inhibitor); 3-(1-Benzyl-1H-imidazol-5-yl)-1-propanol (inhibitor); 3-(5-methoxy-1H-inden-2-yl)pyridine (inhibitor); 2-Methyl-1,2-di-pyridin-3-yl-propane (inhibitor); 1-(4-Aminobenzyl)-1H-imidazole (inhibitor); 2-Methyl-1,2-di-pyridin-3-yl-propan-1-one oxime (inhibitor); SL125 (inhibitor); 1-(4-Cyanobenzyl)-5-(2-methylphenyl)-1H-imidazole (inhibitor); 3-(2,3-Dihydro-1,4-benzodioxin-6-yl)pyridine (inhibitor); R-fadrozole (inhibitor); 1-(4-Cyanobenzyl)-5-bromo-1H-imidazole (inhibitor); 3-(4-ethyl-3,4-dihydronaphthalen-2-yl)pyridine (inhibitor); 5-Naphthalen-2-yl-oxazole (inhibitor); 1-(6-Methoxy-naphthalen-2-yl)-1H-imidazole (inhibitor); 1-(3,4-dihydronaphthalen-2-yl)-1H-imidazole (inhibitor); (4-((1H-imidazol-1-yl)methyl)phenyl)methanol (inhibitor); 1-(4-Cyanobenzyl)-5-(2-fluorophenyl)-1H-imidazole (inhibitor); 7-Pyridin-3-yl-2H-1,4-benzothiazin-3(4H)-one (inhibitor); 1-(4-Cyanobenzyl)-5-(4-fluorophenyl)-1H-imidazole (inhibitor); 2-Methyl-1,2-di-pyridin-3-yl-1-methoxypropane (inhibitor); 3-[1-(4-Cyanobenzyl)-1H-imidazol-5-yl]-1-propanol (inhibitor); 6-(4-Methylpyridin-3-yl)-2-naphthonitrile (inhibitor); 3-(3-Benzyl-6-methoxynaphthalen-2-yl)pyridine (inhibitor); 3-(6-Methoxynaphthalen-2-yl)-5-phenylpyridine (inhibitor); 1-(4-Cyanobenzyl)-5-phenyl-1H-imidazole (inhibitor); 1-(2-Phenoxy-ethyl)-1H-imidazole (inhibitor)
Investigative: 3-(6-Bromo-naphthalen-2-yl)-pyridine (inhibitor); 4-(6-Methoxy-3-methylnaphthalen-2-yl)isoquinoline (inhibitor); 1-(3-Chlorobenzyl)-1H-imidazole (inhibitor); 3-(6-Methoxy-3-methylnaphthalen-2-yl)pyridine (inhibitor); 1-(4-Methoxybenzyl)-5-phenyl-1H-imidazole (inhibitor); 1-(4-Cyanobenzyl)-5-(4-methylphenyl)-1H-imidazole (inhibitor); 3-(1,1-Dimethyl-2-phenyl-ethyl)-pyridine (inhibitor); 3-(5,6,7,8-Tetrahydronaphthalen-2-yl)pyridine (inhibitor); 1-(4-Chlorobenzyl)-5-phenyl-1H-imidazole (inhibitor); METYRAPOL (inhibitor); BENZYLIMIDAZOLE (inhibitor); 3-MeSO2-DDE (inhibitor); 4-(2-Imidazol-1-yl-ethoxy)-benzamide (inhibitor); 1-Phenyl-2-pyridin-3-yl-propan-1-one (inhibitor); 3-Ethoxy-5-(6-methoxynaphthalen-2-yl)pyridine (inhibitor); 4-(4'-Fluoro-biphenyl-4-ylmethyl)pyridine (inhibitor); 3-Indan-(1E)-ylidenemethyl-pyridine (inhibitor); 6-Pyridin-3-yl-naphthalen-2-ol (inhibitor); 4'-(Pyridin-4-ylmethyl)biphenyl-3,4-diamine (inhibitor); 3-(6-Methoxynaphthalen-2-yl)pyridin-4-amine (inhibitor); 3-[5-Chloro-indan-(1E)-ylidenemethyl]-pyridine (inhibitor); 5-[5-Bromo-indan-(1Z)-ylidenemethyl]-1H-imidazole (inhibitor); 1-(3-Methoxy-naphthalen-2-yl)-1H-imidazole (inhibitor); 5-Indan-(1E)-ylidenemethyl-1H-imidazole (inhibitor); 1-(4-Bromobenzyl)-1H-imidazole (inhibitor); 5-[4-(Pyridin-4-ylmethyl)phenyl]-1H-indole (inhibitor); 3-[4-Methyl-indan-(1E)-ylidenemethyl]-pyridine (inhibitor); 3-[5-Chloro-indan-(1Z)-ylidenemethyl]-pyridine (inhibitor); 3-(5-Bromo-6-methoxy-naphthalen-2-yl)-pyridine (inhibitor); 3-(1-Chloro-7-methoxy-naphthalen-2-yl)-pyridine (inhibitor); 3-[4-Fluoro-indan-(1E)-ylidenemethyl]-pyridine (inhibitor); 1-(4-Cyanobenzyl)-5-methyl-1H-imidazole (inhibitor); 3-[4-Chloro-indan-(1Z)-ylidenemethyl]-pyridine (inhibitor); 1-(4-fluorobenzyl)-1H-imidazole (inhibitor); 4-(6-Methoxynaphthalen-2-yl)isoquinoline (inhibitor); 3-[3-(4-Methoxybenzyl)naphthalen-2-yl]pyridine (inhibitor); 3-Indan-(1Z)-ylidenemethyl-pyridine (inhibitor); 6-[4-(Pyridin-4-ylmethyl)phenyl]naphthalen-2-ol (inhibitor); 6-Pyridin-3-yl-3,4-dihydronaphthalen-2(1H)-one (inhibitor); 3-[5-Bromo-indan-(1E)-ylidenemethyl]-pyridine (inhibitor); 3-(naphthalen-2-yl)pyridine (inhibitor); 3-(3-methyl-3,4-dihydronaphthalen-2-yl)pyridine (inhibitor); 3-methoxy-5-(6-methoxynaphthalen-2-yl)pyridine (inhibitor); 3-[5-Methoxy-indan-(1Z)-ylidenemethyl]-pyridine (inhibitor); 3-(5-Chloro-6-methoxy-naphthalen-2-yl)-pyridine (inhibitor); 6-Pyridin-3-yl-3,4-dihydro-1H-quinolin-2-one (inhibitor); 7-(1-(1H-imidazol-1-yl)ethyl)-9H-fluoren-2-ol (inhibitor); 5-Indan-(1Z)-ylidenemethyl-1H-imidazole (inhibitor); 4-[5-Bromo-indan-(1E)-ylidenemethyl]-pyridine (inhibitor); 4-((3',4'-Difluorobiphenyl-4-yl)methyl)pyridine (inhibitor); 3-[5-Methoxy-indan-(1E)-ylidenemethyl]-pyridine (inhibitor); N-(4'-Isonicotinoylbiphenyl-3-yl)acetamide (inhibitor); 6-Pyridin-3-yl-3,4-dihydroquinoline-2(1H)-thione (inhibitor); 5-[5-Bromo-indan-(1E)-ylidenemethyl]-1H-imidazole (inhibitor); 1-Naphthalen-2-yl-1H-imidazole (inhibitor); 5-Pyridin-3-yl-2,3-dihydro-1H-inden-1-one (inhibitor); 3-(3,4-dihydronaphthalen-2-yl)pyridine (inhibitor); 5-Pyridin-3-yl-1,3-dihydro-2H-indol-2-one (inhibitor); 4-(4-(thiophen-2-yl)benzyl)pyridine (inhibitor); 3-[5-Fluoro-indan-(1Z)-ylidenemethyl]-pyridine (inhibitor)
Investigative: 6-(pyridin-3-yl)-2-naphthonitrile (inhibitor); 3-[5-Ethoxy-indan-(1E)-ylidenemethyl]-pyridine (inhibitor); 3-[5-Ethoxy-indan-(1Z)-ylidenemethyl]-pyridine (inhibitor); 3-[5-Bromo-indan-(1Z)-ylidenemethyl]-pyridine (inhibitor); 3-[4-Chloro-indan-(1E)-ylidenemethyl]-pyridine (inhibitor); 3-[5-Fluoro-indan-(1E)-ylidenemethyl]-pyridine (inhibitor); 3-(4-methyl-3,4-dihydronaphthalen-2-yl)pyridine (inhibitor); 4'-(Pyridin-4-ylmethyl)biphenyl-4-amine (inhibitor); 3-[7-Methoxy-indan-(1E)-ylidenemethyl]-pyridine (inhibitor); 4-(4-(thiophen-3-yl)benzyl)pyridine (inhibitor); 4'-(Pyridin-4-ylmethyl)biphenyl-3,4-diol (inhibitor); 4-Indan-(1Z)-ylidenemethyl-pyridine (inhibitor); 4-[(4'-Hydroxybiphenyl-4-yl)methyl]pyridine (inhibitor); 4-[5-Fluoro-indan-(1E)-ylidenemethyl]-pyridine (inhibitor); 5-[5-Fluoro-indan-(1E)-ylidenemethyl]-pyrimidine (inhibitor); 4-((1H-imidazol-1-yl)methyl)benzonitrile (inhibitor); 4-[5-Fluoro-indan-(1Z)-ylidenemethyl]-pyridine (inhibitor); 4-[5-Bromo-indan-(1Z)-ylidenemethyl]-pyridine (inhibitor); 4-[5-Chloro-indan-(1Z)-ylidenemethyl]-pyridine (inhibitor); 4-[(3'-Hydroxybiphenyl-4-yl)methyl]pyridine (inhibitor); 3-(1-methyl-3,4-dihydronaphthalen-2-yl)-pyridine (inhibitor); 3-(1-ethyl-3,4-dihydronaphthalen-2-yl)-pyridine (inhibitor); 3-(6-methoxynaphthalen-2-yl)pyridine (inhibitor); 3-(6-methoxy-3,4-dihydronaphthalen-2-yl)pyridine (inhibitor); 3-Fluoro-4'-(pyridin-4-ylmethyl)biphenyl-4-ol (inhibitor); 3-(6-Ethoxy-naphthalen-2-yl)-pyridine (inhibitor); 4'-(Pyridin-4-ylmethyl)biphenyl-3-amine (inhibitor); 4-[5-Chloro-indan-(1E)-ylidenemethyl]-pyridine (inhibitor)

Function: Has steroid 11-beta-hydroxylase activity. In addition to this activity, the 18 or 19-hydroxylation of steroids and the aromatization of androstendione to estrone have also been ascribed to cytochrome P450 XIB.
EC number: EC 1.14.15.4
Class: Paired donor oxygen oxidoreductase
Synonyms: S11BH; P450C11; P-450c11; CYPXIB1; CYP11B1
Gene: CYP11B1
Target: Steroid 11-beta-hydroxylase (CYP11B1)
